ALX1 (ALX homeobox 1)
Homo sapiens, ChEA3 tissue library, pancreas

Content: genes co-expressed with the factor in samples of this tissue

Co-expressed genes (300):
TNNT1, PLAC1, GGH, RCN2, RAB34, FSCN1, HDAC2, ELAVL1, NETO2, SLN, MGARP, ANP32A, WASF1, GATA5, LDHB, SLC7A10, CDK2, ZIC2, SLC10A4, RAD54B, MOSPD1, CCDC160, ATP11C, PLS3, AC009133.22,
ZWILCH, GPC3, SUSD5, GRHPR, PYCR1, CDCA4, SLC25A43, FAM43B, MFGE8, SLC7A5P1, TRIM6, STK26, SPDL1, PPP4C, MCRIP2P1, CBS, CCNJL, LRFN1, FKBP1A, DSN1, TBX1, CSTF2, RP11-540D14.8, GALNT7, TMEM123,
CDK1, ZNF581, BASP1, KPNA2, CDC25A, CDC7, DLX5, GNG13, RNASEH1P1, PITX3, CTSV, YAP1, TEDC2, SLC35F2, NAP1L4, CKAP2L, PGAM1, ZNF670, RMI2, DSCC1, PHGDH, RNF2P1, PEDS1, TMEM237, AC090774.2,
ANGPTL6, HMGB3, H1-1, HNRNPF, CENPV, CTB-60B18.23, NME4, DCUN1D5, CDCA7L, GSTA8P, UNG, C4orf46, DDX43, USP28, LIN28B, OR1F1, BIRC5, AASDHPPT, HNRNPLL, TNNI3, KDM1A, RP11-746P2.6, KCNQ5, SFXN1, DCPH1,
RP11-834C11.12, COL26A1, VIT, NXN, DNMT3B, TPX2, IDH1, MICB, CIP2A, RDX, PITX2, ZIC5, HOXC10, HMGN1, FNDC8, SPAG5, RNF26, MGME1, ZNF281, NXPH2, MELK, WDHD1, TMPO, DLX2, UBE2E2,
ESX1, FOXK2, DDIAS, RP13-644M16.3, NKX2-8, KIF22, HTR1B, KRAS, JPT2, CCDC106, AKT2, XXYLT1, PRAME, RPL37P15, FASN, CIMAP1D, LBR, KREMEN2, ARSI, EPHA7, ASIP, CIB2, SOSTDC1, RAD54L, HM13,
KDELR3, ARL6IP1, PSPH, RP1-85D24.1, ETV5, CYP4X1, MCM3, TOX2, POM121L2, SGO1, HS3ST6, E2F7, RNASEH1P2, ART5, CCNA2, RP1-300I2.2, MSH2, E2F5, CENPH, NUDT11, PRR35, TSPAN6, LYPLA1, ANLN, SLC39A2,
RACGAP1, CRABP2, AMHR2, SULT1E1, HAPLN3, F2, TMED9, PABIR2, TMEM35A, BIN1, RAB28P5, PHF6, FBLN1, SHISA3, TNFSF9, AC074290.1, B3GLCT, RP11-686D22.3, SLC4A7, MACROH2A2, PLK4, TEX15, ALKAL1, SLC5A12, MGAT2,
CD109, PROK1, RUMY2, TIMM50, RAC3, HMX3, RP1-302G2.5, DLAT, OOEP, PRCC, ACTG1, MMP17, POFUT1, PDGFB, RBBP4, EPB41L2, ENO3, NUDCD1, TIMELESS, MLLT11, HOXB7, PPP1CA, ADH5, RP11-393K19.1, ISOC2,
HMGA2, MFAP2, POLQ, HOXC11, H3P4, ZNF114, MORF4L2, KLHL4, MREG, RBM24, CENPI, KIF23, CDC6, MTMR8, KPNB1, RP11-381E24.4, EXTL2, DUSP9, RP1-138B7.4, BARX1, RP11-255A11.4, MYOZ3, BLM, RP11-57B24.1, DKKL1,
ZNF695, SP9, EFHD1, GINS1, CBX2, WDR77, SHD, SUSD2, MRGBP, FANCI, KIF24, TGIF1, CASTOR1, VSIG10L, CTBP2, KIF25, QKI, JPT1, RTL10, SMYD2, DTL, SRSF2, CENPVL3, POGLUT2, BCORL1,
AFAP1, SPMAP2, SLC38A1, AMMECR1, UBASH3B, ISYNA1, NUSAP1, FBXO5, MSH6, TOP2A, RPA1, CBX3, HAND1, C1QTNF12, ECT2, SMS, MAD2L1, NXT2, RANP4, PERP, PHF13, NHLRC4, NCBP2, CCNYL1, DEPDC1
